Transcription factor: FLI1 (Fli-1 proto-oncogene, ETS transcription factor) (part 3 of 5)
Species: Homo sapiens
Database: TFLink, small- and large-scale evidence

Targets, continued:
IQSEC2, IQSEC3, IQUB, IRAG1, IRAG2, IRAK1, IRAK1BP1, IRAK2, IRAK3, IRAK4, IREB2, IRF1, IRF2, IRF2BP1, IRF2BP2, IRF2BPL, IRF3, IRF4, IRF5, IRF6, IRF7, IRF8, IRF9, IRGM, IRGQ,
IRS1, IRS2, IRX3, IRX4, IRX5, IRX6, ISCA1, ISCA2, ISCU, ISG15, ISG20, ISG20L2, ISL1, ISL2, ISLR, ISLR2, ISM1, ISM2, ISOC1, ISOC2, IST1, ISY1, ISYNA1, ITCH, ITFG1,
ITFG2, ITGA1, ITGA10, ITGA11, ITGA2, ITGA2B, ITGA3, ITGA4, ITGA5, ITGA6, ITGA7, ITGA9, ITGAE, ITGAL, ITGAM, ITGAV, ITGAX, ITGB1, ITGB1BP1, ITGB1BP2, ITGB2, ITGB3, ITGB3BP, ITGB4, ITGB5,
ITGB7, ITGB8, ITGBL1, ITIH1, ITIH3, ITIH4, ITIH5, ITIH6, ITK, ITLN1, ITM2A, ITM2B, ITM2C, ITPA, ITPK1, ITPKA, ITPKB, ITPKC, ITPR1, ITPR2, ITPR3, ITPRID1, ITPRID2, ITPRIP, ITPRIPL1,
ITPRIPL2, ITSN1, ITSN2, IVD, IVL, IVNS1ABP, IWS1, IZUMO1, IZUMO2, IZUMO4, JADE1, JADE2, JADE3, JAG1, JAG2, JAGN1, JAK1, JAK2, JAK3, JAKMIP1, JAKMIP2, JAKMIP3, JAM3, JAML, JARID2,
JAZF1, JCAD, JCHAIN, JDP2, JHY, JKAMP, JMJD1C, JMJD4, JMJD6, JMJD7, JMJD8, JMY, JOSD1, JOSD2, JPH1, JPH2, JPH3, JPH4, JPT1, JPT2, JRK, JRKL, JSRP1, JTB, JUN,
JUNB, JUND, JUP, KAAG1, KALRN, KANK1, KANK2, KANK3, KANK4, KANSL1, KANSL1L, KANSL2, KANSL3, KANTR, KARS1, KASH5, KAT14, KAT2A, KAT2B, KAT5, KAT6A, KAT6B, KAT7, KAT8, KATNA1,
KATNAL1, KATNAL2, KATNB1, KATNBL1, KATNIP, KAZALD1, KAZN, KBTBD11, KBTBD12, KBTBD13, KBTBD2, KBTBD3, KBTBD4, KBTBD6, KBTBD7, KBTBD8, KCMF1, KCNA1, KCNA10, KCNA2, KCNA3, KCNA4, KCNA7, KCNAB1, KCNAB2,
KCNAB3, KCNB1, KCNB2, KCNC1, KCNC2, KCNC3, KCNC4, KCND1, KCND2, KCND3, KCNE1, KCNE3, KCNE4, KCNF1, KCNG1, KCNG3, KCNG4, KCNH1, KCNH2, KCNH3, KCNH4, KCNH5, KCNH6, KCNH7, KCNH8,
KCNIP1, KCNIP2, KCNIP3, KCNIP4, KCNJ1, KCNJ10, KCNJ11, KCNJ12, KCNJ14, KCNJ15, KCNJ2, KCNJ3, KCNJ4, KCNJ5, KCNJ5-AS1, KCNJ6, KCNJ8, KCNK1, KCNK10, KCNK12, KCNK13, KCNK15, KCNK16, KCNK17, KCNK3,
KCNK4, KCNK5, KCNK6, KCNK7, KCNK9, KCNMA1, KCNMB1, KCNMB2, KCNMB3, KCNMB4, KCNN1, KCNN2, KCNN3, KCNN4, KCNQ1, KCNQ2, KCNQ3, KCNQ4, KCNQ5, KCNS1, KCNS2, KCNS3, KCNT1, KCNT2, KCP,
KCTD1, KCTD10, KCTD11, KCTD12, KCTD13, KCTD14, KCTD15, KCTD16, KCTD17, KCTD18, KCTD19, KCTD2, KCTD20, KCTD21, KCTD3, KCTD4, KCTD5, KCTD6, KCTD7, KCTD8, KCTD9, KDELR1, KDELR2, KDELR3, KDF1,
KDM1A, KDM1B, KDM2A, KDM2B, KDM3A, KDM3B, KDM4A, KDM4B, KDM4C, KDM4D, KDM5A, KDM5B, KDM5C, KDM6A, KDM6B, KDM7A, KDM8, KDR, KDSR, KEAP1, KGD4, KHDC1, KHDC4, KHDRBS1, KHDRBS2,
KHDRBS3, KHK, KHNYN, KHSRP, KIAA0040, KIAA0232, KIAA0319, KIAA0319L, KIAA0408, KIAA0513, KIAA0586, KIAA0753, KIAA0825, KIAA0930, KIAA1143, KIAA1191, KIAA1210, KIAA1217, KIAA1328, KIAA1549, KIAA1549L, KIAA1586, KIAA1614, KIAA1671, KIAA1755,
KIAA1958, KIAA2012, KIAA2013, KICS2, KIDINS220, KIF11, KIF12, KIF13A, KIF13B, KIF14, KIF15, KIF16B, KIF17, KIF18A, KIF18B, KIF19, KIF1A, KIF1B, KIF1C, KIF20A, KIF20B, KIF21A, KIF21B, KIF22, KIF23,
KIF24, KIF25, KIF26A, KIF26B, KIF27, KIF2A, KIF2B, KIF2C, KIF3A, KIF3B, KIF3C, KIF4A, KIF4B, KIF5A, KIF5B, KIF5C, KIF6, KIF7, KIF9, KIFAP3, KIFBP, KIFC1, KIFC2, KIFC3, KIN,
KIR3DL1, KIR3DX1, KIRREL1, KIRREL2, KIRREL3, KISS1, KISS1R, KIT, KITLG, KIZ, KL, KLC1, KLC2, KLC3, KLC4, KLF10, KLF11, KLF13, KLF14, KLF15, KLF16, KLF2, KLF3, KLF4, KLF5,
KLF6, KLF7, KLHDC1, KLHDC10, KLHDC2, KLHDC3, KLHDC4, KLHDC7A, KLHDC7B, KLHDC8A, KLHDC8B, KLHDC9, KLHL10, KLHL11, KLHL12, KLHL13, KLHL17, KLHL18, KLHL2, KLHL20, KLHL21, KLHL22, KLHL23, KLHL24, KLHL25,
KLHL26, KLHL27, KLHL28, KLHL29, KLHL3, KLHL31, KLHL32, KLHL34, KLHL35, KLHL36, KLHL4, KLHL42, KLHL5, KLHL6, KLHL7, KLHL8, KLHL9, KLK1, KLK10, KLK11, KLK15, KLK2, KLK4, KLK5, KLK6,
KLK8, KLKB1, KLLN, KLRC1, KLRC2, KLRC3, KLRC4-KLRK1, KLRD1, KLRG1, KLRG2, KLRK1, KMO, KMT2A, KMT2B, KMT2C, KMT2D, KMT2E, KMT5A, KMT5B, KMT5C, KNCN, KNDC1, KNL1, KNOP1, KNSTRN,
KNTC1, KPLCE, KPNA1, KPNA2, KPNA3, KPNA4, KPNA5, KPNA6, KPNA7, KPNB1, KPRP, KPTN, KRABD1, KRABD2, KRABD3, KRABD4, KRABD5, KRAS, KRCC1, KREMEN1, KREMEN2, KRI1, KRIT1, KRR1, KRT1,
KRT10, KRT10-AS1, KRT15, KRT16, KRT17, KRT18, KRT19, KRT2, KRT20, KRT23, KRT27, KRT32, KRT36, KRT39, KRT40, KRT5, KRT7, KRT71, KRT72, KRT73, KRT75, KRT77, KRT78, KRT79, KRT8,
KRT80, KRT86, KRTAP1-1, KRTAP1-3, KRTAP1-4, KRTAP10-1, KRTAP10-12, KRTAP10-3, KRTAP10-4, KRTAP10-6, KRTAP10-9, KRTAP12-1, KRTAP16-1, KRTAP17-1, KRTAP19-7, KRTAP2-3, KRTAP2-4, KRTAP23-1, KRTAP29-1, KRTAP4-1, KRTAP4-11, KRTAP4-12, KRTAP4-2, KRTAP4-6, KRTAP4-7,
KRTAP4-8, KRTAP4-9, KRTAP5-2, KRTAP5-5, KRTAP5-6, KRTCAP2, KRTCAP3, KRTDAP, KSR1, KSR2, KTI12, KTN1, KXD1, KY, KYAT1, KYAT3, KYNU, L1CAM, L1TD1, L2HGDH, L3HYPDH, L3MBTL1, L3MBTL2, L3MBTL3, L3MBTL4,
LACC1, LACTB, LACTB2, LACTBL1, LAD1, LAG3, LAGE3, LAIR1, LAIR2, LAMA1, LAMA2, LAMA3, LAMA4, LAMA5, LAMB1, LAMB2, LAMB3, LAMB4, LAMC1, LAMC2, LAMC3, LAMP1, LAMP2, LAMP3, LAMTOR1,
LAMTOR2, LAMTOR3, LAMTOR4, LAMTOR5, LANCL1, LANCL2, LAP3, LAPTM4A, LAPTM4B, LAPTM5, LARGE1, LARGE2, LARP1, LARP1B, LARP4, LARP4B, LARP6, LARP7, LARS1, LARS2, LAS1L, LASP1, LAT, LAT2, LATS1,
LATS2, LAX1, LAYN, LBH, LBHD1, LBHD2, LBR, LBX1, LBX2, LCA5, LCA5L, LCAT, LCE1B, LCE1E, LCE3A, LCE3D, LCK, LCLAT1, LCMT1, LCMT2, LCN10, LCN12, LCN15, LCN2, LCN6,
LCN8, LCN9, LCNL1, LCOR, LCORL, LCP1, LCP2, LDAF1, LDAH, LDB1, LDB2, LDB3, LDHA, LDHAL6A, LDHAL6B, LDHB, LDHC, LDHD, LDLR, LDLRAD2, LDLRAD3, LDLRAD4, LDLRAP1, LEF1, LEFTY1,
LEFTY2, LEKR1, LELP1, LEMD1, LEMD2, LEMD3, LENEP, LENG1, LENG8, LEO1, LEP, LEPR, LEPROT, LEPROTL1, LETM1, LETM2, LETMD1, LFNG, LGALS1, LGALS12, LGALS13, LGALS2, LGALS3, LGALS3BP, LGALS4,
LGALS7, LGALS8, LGALS9, LGALS9C, LGALSL, LGI1, LGI2, LGI3, LGI4, LGMN, LGR4, LGR5, LGR6, LHB, LHCGR, LHFPL1, LHFPL2, LHFPL4, LHFPL5, LHFPL6, LHPP, LHX1, LHX2, LHX3, LHX4,
LHX5, LHX6, LHX9, LIAS, LIAT1, LIF, LIFR, LIG1, LIG3, LIG4, LILRA1, LILRA2, LILRA4, LILRA5, LILRA6, LILRB1, LILRB2, LILRB3, LILRB4, LILRB5, LIM2, LIMA1, LIMCH1, LIMD1, LIMD2,
LIME1, LIMK1, LIMK2, LIMS1, LIMS2, LIN28A, LIN28B, LIN37, LIN52, LIN54, LIN7A, LIN7B, LIN7C, LIN9, LINC02693, LINC02694, LINC02898, LINC02914, LINC02961, LINC03040, LINC03042, LINGO1, LINS1, LIPA, LIPC,
LIPE, LIPG, LIPH, LIPT1, LIPT2, LITAF, LITAFD, LIX1, LIX1L, LKAAEAR1, LLGL1, LLGL2, LLPH, LMAN1, LMAN1L, LMAN2, LMAN2L, LMBR1, LMBR1L, LMBRD1, LMBRD2, LMCD1, LMF1, LMF2, LMLN,
LMNA, LMNB1, LMNB2, LMNTD1, LMNTD2, LMO1, LMO2, LMO3, LMO4, LMO7, LMO7DN, LMOD1, LMTK1, LMTK2, LMTK3, LMX1A, LMX1B, LNP1, LNPEP, LNPK, LNX1, LNX2, LOC100505841, LOC101059915, LOC102723971,
LOC102724159, LOC102724594, LOC112694756, LOC400499, LOC440313, LOC441493, LOC645967, LOC730098, LONP1, LONP2, LONRF1, LONRF2, LONRF3, LOX, LOXHD1, LOXL1, LOXL2, LOXL3, LOXL4, LPAR1, LPAR2, LPAR3, LPAR4, LPAR5, LPAR6,
LPCAT1, LPCAT2, LPCAT3, LPCAT4, LPGAT1, LPIN1, LPIN2, LPIN3, LPO, LPP, LPXN, LRAT, LRATD1, LRATD2, LRBA, LRCH1, LRCH3, LRCH4, LRCOL1, LRFN1, LRFN2, LRFN3, LRFN4, LRFN5, LRG1,
LRGUK, LRIF1, LRIG1, LRIG2, LRIG3, LRIT1, LRIT3, LRMDA, LRP1, LRP10, LRP11, LRP12, LRP1B, LRP2, LRP2BP, LRP3, LRP4, LRP5, LRP5L, LRP6, LRP8, LRPAP1, LRPPRC, LRR1, LRRC1,
LRRC10B, LRRC14, LRRC14B, LRRC15, LRRC17, LRRC2, LRRC20, LRRC23, LRRC24, LRRC25, LRRC26, LRRC27, LRRC28, LRRC3, LRRC32, LRRC34, LRRC36, LRRC37A3, LRRC37B, LRRC38, LRRC3B, LRRC3C, LRRC4, LRRC40, LRRC41,
LRRC42, LRRC43, LRRC45, LRRC46, LRRC47, LRRC49, LRRC4B, LRRC4C, LRRC55, LRRC56, LRRC57, LRRC58, LRRC59, LRRC61, LRRC63, LRRC69, LRRC7, LRRC70, LRRC71, LRRC72, LRRC73, LRRC74B, LRRC75A, LRRC75B, LRRC8A,
LRRC8B, LRRC8C, LRRC8D, LRRC8E, LRRC9, LRRCC1, LRRD1, LRRFIP1, LRRFIP2, LRRIQ1, LRRIQ3, LRRIQ4, LRRK1, LRRK2, LRRN1, LRRN3, LRRN4, LRRN4CL, LRRTM1, LRRTM2, LRRTM3, LRSAM1, LRTM1, LRTM2, LRTOMT,
LRWD1, LSAMP, LSG1, LSM1, LSM10, LSM11, LSM12, LSM14A, LSM14B, LSM2, LSM3, LSM4, LSM5, LSM6, LSM7, LSM8, LSMEM1, LSP1, LSR, LSS, LST1, LTA, LTA4H, LTAP1, LTB,
LTB4R, LTB4R2, LTBP1, LTBP2, LTBP3, LTBP4, LTBR, LTC4S, LTF, LTK, LTN1, LTO1, LTV1, LUC7L, LUC7L2, LUC7L3, LURAP1, LURAP1L, LUZP1, LUZP2, LUZP6, LXN, LY6D, LY6E, LY6G5B,
LY6G5C, LY6G6D, LY6G6E, LY6H, LY6K, LY6L, LY75, LY86, LY9, LY96, LYAR, LYG2, LYL1, LYLDT1, LYN, LYNX1, LYNX1-SLURP2, LYPD1, LYPD2, LYPD3, LYPD4, LYPD5, LYPD6, LYPD6B, LYPD8,
LYPLA1, LYPLA2, LYPLAL1, LYRM1, LYRM2, LYRM4, LYRM7, LYRM9, LYSET, LYSMD1, LYSMD2, LYSMD3, LYSMD4, LYST, LYVE1, LYZ, LYZL6, LZIC, LZTFL1, LZTR1, LZTS1, LZTS2, LZTS3, M1AP, M6PR,
MAB21L1, MAB21L3, MAB21L4, MACC1, MACF1, MACIR, MACO1, MACROD1, MACROD2, MACROH2A1, MACROH2A2, MAD1L1, MAD2L1, MAD2L1BP, MAD2L2, MADCAM1, MADD, MAEA, MAEL, MAF, MAF1, MAFA, MAFB, MAFF, MAFG,
MAFK, MAG, MAGEB1, MAGEB10, MAGEB2, MAGEB4, MAGEB6, MAGEC1, MAGED1, MAGED2, MAGEE1, MAGEF1, MAGEH1, MAGEL2, MAGI1, MAGI2, MAGI3, MAGIX, MAGOH, MAGOHB, MAGT1, MAIP1, MAJIN, MAK, MAK16,
MAL, MAL2, MALL, MALRD1, MALSU1, MALT1, MAMDC4, MAML1, MAML2, MAML3, MAMLD1, MAMSTR, MAN1A1, MAN1A2, MAN1B1, MAN1C1, MAN2A1, MAN2A2, MAN2B1, MAN2B2, MAN2C1, MANBA, MANBAL, MANEA, MANEAL,
MANF, MANSC1, MANSC4, MAOA, MAOB, MAP1A, MAP1B, MAP1LC3A, MAP1LC3B, MAP1LC3B2, MAP1S, MAP2, MAP2K1, MAP2K2, MAP2K3, MAP2K4, MAP2K5, MAP2K6, MAP2K7, MAP3K1, MAP3K10, MAP3K11, MAP3K12, MAP3K13, MAP3K14,
MAP3K15, MAP3K2, MAP3K20, MAP3K21, MAP3K3, MAP3K4, MAP3K5, MAP3K6, MAP3K7, MAP3K7CL, MAP3K8, MAP3K9, MAP4, MAP4K1, MAP4K2, MAP4K3, MAP4K4, MAP4K5, MAP6, MAP6D1, MAP7, MAP7D1, MAP7D2, MAP7D3, MAP9,
MAPDA, MAPK1, MAPK10, MAPK11, MAPK12, MAPK13, MAPK14, MAPK15, MAPK1IP1L, MAPK3, MAPK4, MAPK6, MAPK7, MAPK8, MAPK8IP1, MAPK8IP2, MAPK8IP3, MAPK9, MAPKAP1, MAPKAPK2, MAPKAPK3, MAPKAPK5, MAPKBP1, MAPRE1, MAPRE2,
MAPRE3, MAPT, MARCHF1, MARCHF10, MARCHF11, MARCHF2, MARCHF3, MARCHF4, MARCHF5, MARCHF6, MARCHF7, MARCHF8, MARCHF9, MARCKS, MARCKSL1, MARCO, MARF1, MARK1, MARK2, MARK3, MARK4, MARS1, MARS2, MARVELD1, MARVELD2,
MARVELD3, MASP1, MASP2, MAST1, MAST2, MAST3, MAST4, MASTL, MAT1A, MAT2A, MAT2B, MATCAP1, MATCAP2, MATK, MATN1, MATN2, MATN3, MATN4, MATR3, MAU2, MAVS, MAX, MAZ, MB, MB21D2,
MBD1, MBD2, MBD3, MBD3L1, MBD4, MBD5, MBD6, MBIP, MBLAC1, MBLAC2, MBNL1, MBNL2, MBNL3, MBOAT1, MBOAT2, MBOAT4, MBOAT7, MBP, MBTD1, MBTPS1, MBTPS2, MC1R, MC3R, MC4R, MC5R,
MCAM, MCAT, MCC, MCCC1, MCCC2, MCEE, MCEMP1, MCF2, MCF2L, MCF2L2, MCFD2, MCHR1, MCIDAS, MCL1, MCM10, MCM2, MCM3, MCM3AP, MCM4, MCM5, MCM6, MCM7, MCM8, MCM9, MCMBP,
MCMDC2, MCOLN1, MCOLN2, MCOLN3, MCPH1, MCRIP1, MCRIP2, MCRS1, MCTP1, MCTP2, MCTS1, MCU, MCUB, MCUR1, MDC1, MDFI, MDFIC, MDGA1, MDGA2, MDH1, MDH1B, MDH2, MDK, MDM2, MDM4,
MDN1, MDP1, MDS2, ME1, ME2, ME3, MEA1, MEAF6, MEAK7, MECOM, MECP2, MECR, MED1, MED10, MED11, MED12, MED12L, MED13, MED13L, MED14, MED15, MED16, MED17, MED18, MED19,
MED20, MED21, MED22, MED23, MED24, MED25, MED26, MED27, MED28, MED29, MED30, MED31, MED4, MED6, MED7, MED8, MED9, MEDAG, MEF2A, MEF2B, MEF2C, MEF2D, MEFV, MEGF10, MEGF11,
MEGF6, MEGF8, MEGF9, MEI1, MEIG1, MEIKIN, MEIOB, MEIOC, MEIOSIN, MEIS1, MEIS2, MEIS3, MELK, MELTF, MEMO1, MEN1, MEOX2, MEPCE, MERTK, MESD, MESP1, MESP2, MEST, MET, METAP1,
METAP1D, METAP2, METRN, METRNL, METTL1, METTL13, METTL14, METTL15, METTL16, METTL17, METTL18, METTL21A, METTL22, METTL23, METTL24, METTL25, METTL25B, METTL26, METTL27, METTL2A, METTL2B, METTL3, METTL4, METTL5, METTL6,
METTL8, METTL9, MEX3A, MEX3B, MEX3C, MEX3D, MFAP1, MFAP2, MFAP3, MFAP3L, MFAP4, MFF, MFGE8, MFHAS1, MFN1, MFN2, MFNG, MFRP, MFSD1, MFSD11, MFSD12, MFSD2A, MFSD2B, MFSD6, MFSD6L,
MFSD8, MGA, MGAM, MGARP, MGAT1, MGAT2, MGAT3, MGAT4A, MGAT4B, MGAT4C, MGAT4D, MGAT5, MGAT5B, MGLL, MGME1, MGMT, MGP, MGRN1, MGST1, MGST2, MGST3, MIA2, MIA3, MIB1, MIB2,
MICAL1, MICAL2, MICAL3, MICALL1, MICALL2, MICB, MICOS10, MICOS10-NBL1, MICOS13, MICU1, MICU2, MICU3, MID1, MID1IP1, MID2, MIDEAS, MIDN, MIEF1, MIEF2, MIEN1, MIER1, MIER2, MIER3, MIF, MIF4GD,
MIGA1, MIGA2, MIIP, MILR1, MIMS1, MIMS2, MINAR1, MINDY1, MINDY2, MINDY3, MINDY4, MINDY4B, MINK1, MINPP1, MIOS, MIOX, MIP, MIPEP, MIPOL1, MIR1915HG, MIR9-1HG, MIS12, MIS18A, MIS18BP1, MISFA,
MISO1, MISP, MISP3, MITD1, MITF, MIX23, MIXL1, MKI67, MKKS, MKLN1, MKNK1, MKNK2, MKRN1, MKRN2, MKRN3, MKS1, MKX, MLANA, MLC1, MLEC, MLF1, MLF2, MLH1, MLH3, MLIP,
MLKL, MLLT1, MLLT10, MLLT11, MLLT3, MLLT6, MLN, MLNR, MLPH, MLST8, MLX, MLXIP, MLXIPL, MLYCD, MMAA, MMAB, MMACHC, MMADHC, MMD, MME, MMEL1, MMGT1, MMP1, MMP10, MMP11,
MMP14, MMP15, MMP16, MMP17, MMP19, MMP2, MMP20, MMP23B, MMP24, MMP24OS, MMP25, MMP26, MMP28, MMP3, MMP7, MMP8, MMP9, MMRN1, MMRN2, MMS19, MMS22L, MMUT, MN1, MNAT1, MND1,
MNMIP1, MNS1, MNT, MNX1, MOAP1, MOB1A, MOB1B, MOB2, MOB3A, MOB3B, MOB3C, MOB4, MOBP, MOCOS, MOCS1, MOCS2, MOCS3, MOG, MOGAT1, MOGAT3, MOGS, MOK, MON1A, MON1B, MON2,
MORC1, MORC2, MORC3, MORC4, MORF4L1, MORF4L2, MORN1, MORN2, MORN3, MORN4, MORN5, MOSMO, MOSPD1, MOSPD2, MOSPD3, MOV10, MOV10L1, MPC1, MPC1L, MPC2, MPDU1, MPDZ, MPEG1, MPG, MPHOSPH10,
MPHOSPH6, MPHOSPH8, MPHOSPH9, MPI, MPIG6B, MPL, MPLKIP, MPND, MPO, MPP1, MPP2, MPP3, MPP4, MPP7, MPPE1, MPPED2, MPRIP, MPST, MPV17, MPV17L, MPV17L2, MPZ, MPZL1, MPZL2, MPZL3,
MR1, MRAP, MRAP2, MRAS, MRC1, MRC2, MRE11, MREG, MRFAP1, MRFAP1L1, MRGBP, MRGPRE, MRGPRF, MRGPRX2, MRGPRX4, MRI1, MRM1, MRM2, MRM3, MRNIP, MRO, MROH1, MROH2A, MROH2B, MROH5,
MROH6, MROH7, MROH8, MRPL1, MRPL10, MRPL11, MRPL12, MRPL13, MRPL14, MRPL15, MRPL16, MRPL17, MRPL18, MRPL19, MRPL2, MRPL20, MRPL21, MRPL22, MRPL23, MRPL24, MRPL27, MRPL28, MRPL3, MRPL30, MRPL32,
MRPL33, MRPL34, MRPL35, MRPL36, MRPL37, MRPL38, MRPL39, MRPL4, MRPL40, MRPL41, MRPL42, MRPL43, MRPL44, MRPL45, MRPL46, MRPL47, MRPL48, MRPL49, MRPL50, MRPL51, MRPL52, MRPL53, MRPL54, MRPL55, MRPL57,
MRPL58, MRPL9, MRPS10, MRPS11, MRPS12, MRPS14, MRPS15, MRPS16, MRPS17, MRPS18A, MRPS18B, MRPS18C, MRPS2, MRPS21, MRPS22, MRPS23, MRPS24, MRPS25, MRPS26, MRPS27, MRPS28, MRPS30, MRPS31, MRPS33, MRPS34,
MRPS35, MRPS5, MRPS6, MRPS7, MRPS9, MRRF, MRS2, MRTFA, MRTFB, MRTO4, MS4A13, MS4A14, MS4A15, MS4A3, MS4A4A, MS4A6A, MS4A6E, MS4A7, MS4A8, MSANTD1, MSANTD2, MSANTD3, MSANTD4, MSC, MSGN1,
MSH2, MSH3, MSH4, MSH5, MSH6, MSI1, MSI2, MSL1, MSL2, MSL3, MSLN, MSLNL, MSMO1, MSMP, MSN, MSR1, MSRA, MSRB1, MSRB2, MSRB3, MST1, MST1R, MSTO1, MSX1, MSX2,
MT-ATP6, MT-ATP8, MT-CO1, MT-CO2, MT-CO3, MT-CYB, MT-ND1, MT-ND2, MT-ND3, MT-ND4, MT-ND4L, MT-ND5, MT-ND6, MT1A, MT1E, MT1F, MT1G, MT1H, MT1HL1, MT1M, MT1X, MT2A, MT3, MTA1, MTA2,
MTA3, MTAP, MTARC1, MTARC2, MTBP, MTCH1, MTCH2, MTCL1, MTCL2, MTCL3, MTCP1, MTDH, MTERF1, MTERF2, MTERF3, MTERF4, MTF1, MTF2, MTFMT, MTFP1, MTFR1, MTFR1L, MTFR2, MTG1, MTG2,
MTHFD1, MTHFD1L, MTHFD2, MTHFD2L, MTHFR, MTHFS, MTHFSD, MTIF2, MTIF3, MTLN, MTM1, MTMR1, MTMR10, MTMR11, MTMR12, MTMR14, MTMR2, MTMR3, MTMR4, MTMR6, MTMR7, MTMR8, MTMR9, MTNAP1, MTNR1B,
MTO1, MTOR, MTPAP, MTPN, MTR, MTRES1, MTREX, MTRF1, MTRF1L, MTRFR, MTRNR2L1, MTRNR2L7, MTRR, MTSS1, MTSS2, MTTP, MTURN, MTUS1, MTUS2, MTX1, MTX2, MTX3, MUC1, MUC12, MUC15,
MUC17, MUC19, MUC2, MUC20, MUC22, MUC3A, MUC4, MUC5AC, MUC5B, MUC6, MUC7, MUCL1, MUCL3, MUL1, MUS81, MUTYH, MVB12A, MVB12B, MVD, MVK, MX1, MX2, MXD1, MXD3, MXD4,
MXI1, MXRA7, MXRA8, MYADM, MYB, MYBBP1A, MYBL1, MYBL2, MYBPC1, MYBPC2, MYBPH, MYBPHL, MYC, MYCBP, MYCBP2, MYCBPAP, MYCL, MYCN, MYCT1, MYD88, MYDGF, MYEF2, MYEOV, MYG1, MYH10,
MYH11, MYH14, MYH3, MYH7B, MYH9, MYL1, MYL10, MYL11, MYL12A, MYL12B, MYL2, MYL3, MYL4, MYL5, MYL6, MYL6B, MYL7, MYL9, MYLIP, MYLK, MYLK2, MYLK3, MYLK4, MYMK, MYMX,
MYNN, MYO10, MYO15A, MYO15B, MYO16, MYO18A, MYO18B, MYO19, MYO1A, MYO1B, MYO1C, MYO1D, MYO1E, MYO1F, MYO1G, MYO1H, MYO3A, MYO5A, MYO5B, MYO5C, MYO6, MYO7A, MYO7B, MYO9A, MYO9B,
MYOCD, MYOF, MYOG, MYOM1, MYOM2, MYOM3, MYORG, MYOZ1, MYOZ2, MYOZ3, MYPN, MYPOP, MYRF, MYRFL, MYRIP, MYSM1, MYT1L, MYZAP, MZB1, MZF1, MZT1, MZT2A, MZT2B, N4BP1, N4BP2,
N4BP2L1, N4BP2L2, N4BP3, NAA10, NAA15, NAA16, NAA20, NAA25, NAA30, NAA35, NAA38, NAA40, NAA50, NAA60, NAA80, NAAA, NAALAD2, NAALADL1, NAALADL2, NAB1, NAB2, NABP1, NABP2, NACA, NACAD,
NACC1, NACC2, NADK, NADK2, NADSYN1, NAE1, NAF1, NAGA, NAGK, NAGLU, NAGPA, NAGS, NAIF1, NALCN, NALF1, NALF2, NAMPT, NANOS1, NANOS2, NANOS3, NANP, NANS, NAP1L1, NAP1L3, NAP1L4,
NAP1L5, NAPA, NAPB, NAPEPLD, NAPG, NAPRT, NAPSA, NARF, NARS1, NARS2, NASP, NAT1, NAT10, NAT14, NAT16, NAT8, NAT9, NATD1, NAV1, NAV2, NAV3, NAXD, NAXE, NBAS, NBDY,
NBEA, NBEAL1, NBEAL2, NBL1, NBN, NBPF1, NBPF11, NBPF12, NBPF14, NBPF15, NBPF19, NBPF26, NBPF3, NBPF9, NBR1, NCALD, NCAM1, NCAM2, NCAN, NCAPD2, NCAPD3, NCAPG, NCAPG2, NCAPH, NCAPH2,
NCBP1, NCBP2, NCBP2AS2, NCBP2L, NCBP3, NCCRP1, NCDN, NCEH1, NCF2, NCF4, NCK1, NCK2, NCKAP1, NCKAP1L, NCKAP5, NCKAP5L, NCKIPSD, NCLN, NCMAP, NCOA1, NCOA2, NCOA3, NCOA4, NCOA5, NCOA6,
NCOA7, NCOR1, NCOR2, NCR1, NCR2, NCR3, NCR3LG1, NCS1, NCSTN, NDC1, NDC80, NDE1, NDEL1, NDFIP1, NDFIP2, NDN, NDNF, NDOR1, NDRG1, NDRG2, NDRG3, NDRG4, NDST1, NDST2, NDST3,
NDST4, NDUFA1, NDUFA10, NDUFA11, NDUFA12, NDUFA13, NDUFA2, NDUFA3, NDUFA5, NDUFA6, NDUFA7, NDUFA8, NDUFA9, NDUFAB1, NDUFAF1, NDUFAF2, NDUFAF3, NDUFAF4, NDUFAF5, NDUFAF6, NDUFAF7, NDUFAF8, NDUFB1, NDUFB10, NDUFB11,
NDUFB2, NDUFB3, NDUFB4, NDUFB5, NDUFB6, NDUFB7, NDUFB8, NDUFB9, NDUFC1, NDUFC2, NDUFC2-KCTD14, NDUFS1, NDUFS2, NDUFS3, NDUFS4, NDUFS5, NDUFS6, NDUFS7, NDUFS8, NDUFV1, NDUFV2, NDUFV3, NEB, NEBL, NECAB1,
NECAB2, NECAB3, NECAP1, NECAP2, NECTIN1, NECTIN2, NECTIN3, NECTIN4, NEDD1, NEDD4, NEDD4L, NEDD8, NEDD8-MDP1, NEDD9, NEFH, NEFL, NEFM, NEGR1, NEIL1, NEIL2, NEIL3, NEK1, NEK10, NEK11, NEK2,
NEK3, NEK4, NEK5, NEK6, NEK7, NEK8, NEK9, NELFA, NELFB, NELFCD, NELFE, NELL1, NELL2, NEMF, NEMP1, NEMP2, NENF, NEO1, NES, NET1, NETO1, NETO2, NEU1, NEU3, NEU4,
NEURL1, NEURL1B, NEURL2, NEURL3, NEURL4, NEUROD1, NEUROD2, NEUROD4, NEUROG1, NEUROG2, NEUROG3, NEXN, NF1, NF2, NFAM1, NFASC, NFAT5, NFATC1, NFATC2, NFATC2IP, NFATC3, NFATC4, NFE2, NFE2L1, NFE2L2,
NFE2L3, NFIA, NFIB, NFIC, NFIL3, NFIX, NFKB1, NFKB2, NFKBIA, NFKBIB, NFKBID, NFKBIE, NFKBIL1, NFKBIZ, NFRKB, NFS1, NFU1, NFX1, NFXL1, NFYA, NFYB, NFYC, NGB, NGDN, NGEF,
NGF, NGFR, NGLY1, NGRN, NHEJ1, NHERF1, NHERF2, NHLH1, NHLH2, NHLRC1, NHLRC2, NHLRC3, NHLRC4, NHP2, NHS, NHSL1, NHSL2, NHSL3, NIBAN1, NIBAN2, NIBAN3, NICN1, NICOL1, NID1, NID2,
NIF3L1, NIFK, NIM1K, NIN, NINJ1, NINJ2, NINL, NIP7, NIPA1, NIPA2, NIPAL1, NIPAL2, NIPAL3, NIPAL4, NIPBL, NIPSNAP1, NIPSNAP2, NIPSNAP3A, NIPSNAP3B, NISCH, NIT1, NIT2, NKAIN1, NKAIN2, NKAIN3,
NKAIN4, NKAP, NKAPD1, NKAPL, NKD1, NKD2, NKG7, NKIRAS1, NKIRAS2, NKPD1, NKRF, NKTR, NKX1-1, NKX2-1, NKX2-2, NKX2-3, NKX2-5, NKX2-6, NKX3-1, NKX3-2, NKX6-1, NKX6-3, NLE1, NLGN1, NLGN2,
NLGN3, NLGN4X, NLGN4Y, NLK, NLN, NLRC3, NLRC4, NLRC5, NLRP1, NLRP12, NLRP14, NLRP2, NLRP3, NLRP6, NLRP7, NLRX1, NMB, NMBR, NMD3, NME1, NME2, NME3, NME4, NME5, NME6,
NME7, NME8, NME9, NMI, NMNAT1, NMNAT2, NMNAT3, NMRAL1, NMRK1, NMRK2, NMT1, NMT2, NMU, NNAT, NNMT, NNT, NOA1, NOAZFP, NOB1, NOC2L, NOC3L, NOC4L, NOCT, NOD1, NOD2,
NODAL, NOG, NOL10, NOL11, NOL12, NOL3, NOL4, NOL4L, NOL6, NOL7, NOL8, NOL9, NOLC1, NOM1, NOMO1, NOMO2, NONO, NOP10, NOP14, NOP16, NOP2, NOP53, NOP56, NOP58, NOP9,
NOPCHAP1, NOS1, NOS1AP, NOS2, NOS3, NOSIP, NOSTRIN, NOTCH1, NOTCH2, NOTCH2NLA, NOTCH3, NOTCH4, NOTO, NOTUM, NOVA1, NOVA2, NOX3, NOX4, NOX5, NOXA1, NOXO1, NPAP1, NPAS1, NPAS2, NPAS3,
NPAT, NPBWR2, NPC1, NPC1L1, NPC2, NPDC1, NPEPL1, NPEPPS, NPFF, NPFFR1, NPFFR2, NPHP1, NPHP3, NPHP4, NPHS1, NPIPB2, NPIPB8, NPL, NPLOC4, NPM1, NPM2, NPM3, NPNT, NPPA, NPPB,
NPPC, NPR1, NPR2, NPR3, NPRL2, NPRL3, NPTN, NPTX1, NPTX2, NPTXR, NPW, NPY, NPY1R, NPY5R, NQO1, NQO2, NR0B1, NR1D1, NR1D2, NR1H2, NR1H3, NR1I2, NR1I3, NR2C1, NR2C2,
NR2C2AP, NR2E1, NR2E3, NR2F1, NR2F2, NR2F6, NR3C1, NR3C2, NR4A1, NR4A2, NR4A3, NR5A1, NR5A2, NR6A1, NRARP, NRAS, NRBF2, NRBP1, NRBP2, NRCAM, NRDC, NRDE2, NREP, NRF1, NRG1,
NRG2, NRG3, NRG4, NRGN, NRIP1, NRIP3, NRK, NRL, NRM, NRN1, NRN1L, NRP1, NRP2, NRROS, NRSN2, NRTN, NRXN1, NRXN2, NRXN3, NSA2, NSD1, NSD2, NSD3, NSDHL, NSFL1C,
NSG1, NSG2, NSL1, NSMAF, NSMCE1, NSMCE2, NSMCE3, NSMCE4A, NSMF, NSRP1, NSUN2, NSUN3, NSUN4, NSUN5, NSUN6, NSUN7, NT5C, NT5C1A, NT5C1B, NT5C1B-RDH14, NT5C2, NT5C3A, NT5C3B, NT5DC1, NT5DC2,
NT5DC3, NT5DC4, NT5E, NT5M, NTAN1, NTAQ1, NTF3, NTF4, NTHL1, NTM, NTMT1, NTN1, NTN3, NTN4, NTN5, NTNG1, NTNG2, NTPCR, NTRK1, NTRK2, NTRK3, NTS, NTSR1, NTSR2, NUAK1,
NUAK2, NUB1, NUBP1, NUBP2, NUBPL, NUCB1, NUCB2, NUCKS1, NUCLEOLIN, NUDC, NUDCD1, NUDCD2, NUDCD3, NUDT1, NUDT12, NUDT13, NUDT14, NUDT15, NUDT16, NUDT16L1, NUDT17, NUDT18, NUDT19, NUDT2, NUDT21,
NUDT22, NUDT3, NUDT4, NUDT4B, NUDT5, NUDT6, NUDT7, NUDT8, NUDT9, NUF2, NUFIP1, NUFIP2, NUMA1, NUMB, NUMBL, NUP107, NUP133, NUP153, NUP155, NUP160, NUP188, NUP205, NUP210, NUP210L, NUP214,
NUP35, NUP37, NUP42, NUP43, NUP50, NUP54, NUP58, NUP62, NUP85, NUP88, NUP93, NUP98, NUS1, NUSAP1, NUTF2, NUTM1, NVL, NWD1, NWD2, NXF1, NXF3, NXN, NXNL2, NXPE2, NXPE3,
NXPH1, NXPH2, NXPH3, NXPH4, NXT1, NXT2, NYAP1, NYAP2, NYNRIN, NYX, OAF, OARD1, OAS1, OAS2, OAS3, OASL, OAT, OAZ1, OAZ2, OAZ3, OBI1, OBSCN, OBSCN-AS1, OBSL1, OCC1,
OCEL1, OCIAD1, OCIAD2, OCLN, OCRL, OCSTAMP, ODAD1, ODAD2, ODAD3, ODAD4, ODC1, ODF2, ODF2L, ODR4, OFD1, OGA, OGDH, OGDHL, OGFOD1, OGFOD2, OGFOD3, OGFR, OGFRL1, OGG1, OGN,
OGT, OIP5, OLA1, OLAH, OLFM1, OLFM2, OLFM3, OLFML2A, OLFML2B, OLFML3, OLIG1, OLIG2, OLIG3, OLR1, OMA1, OMG, OMP, ONECUT1, ONECUT2, ONECUT3, OOEP, OOSP4B, OPA1, OPA3, OPCML,
OPHN1, OPLAH, OPN3, OPRD1, OPRK1, OPRL1, OPRM1, OPTN, OR10AD1, OR10AG1, OR10G2, OR10G7, OR10K2, OR13C2, OR13J1, OR14A16, OR14K1, OR2B11, OR2D2, OR2I1, OR2L13, OR2M5, OR2S2, OR2T10, OR2T4,
OR2T8, OR2V1, OR3A1, OR4C11, OR4D11, OR4D9, OR4F15, OR4F6, OR4X2, OR51F1, OR51Q1, OR52N1, OR52W1, OR56A4, OR5AP2, OR5B2, OR5F1, OR5L2, OR5V1, OR6J1, OR6P1, OR6S1, OR7A5, OR7C1, OR7G3,
OR8A1, OR8B8, OR8H3, OR8S1, OR9G1, ORAI1, ORAI2, ORAI3, ORC1, ORC2, ORC3, ORC4, ORC5, ORC6, ORM2, ORMDL1, ORMDL2, ORMDL3, OS9, OSBP, OSBP2, OSBPL10, OSBPL11, OSBPL1A, OSBPL2,
OSBPL3, OSBPL5, OSBPL6, OSBPL7, OSBPL8, OSBPL9, OSCAR, OSCP1, OSER1, OSGEP, OSGEPL1, OSGIN1, OSGIN2, OSM, OSMR, OSR2, OST4, OSTC, OSTF1, OSTM1, OTOA, OTOF, OTOG, OTOGL, OTOP1,
OTOP2, OTOP3, OTP, OTUB1, OTUB2, OTUD1, OTUD3, OTUD4, OTUD5, OTUD6B, OTUD7A, OTUD7B, OTULIN, OTULINL, OTX1, OTX2, OVCA2, OVCH2, OVGP1, OVOL1, OVOL2, OXA1L, OXCT1, OXER1, OXGR1,
OXLD1, OXNAD1, OXR1, OXSM, OXSR1, OXTR, P2RX1, P2RX2, P2RX4, P2RX5, P2RX6, P2RX7, P2RY1, P2RY10, P2RY11, P2RY12, P2RY14, P2RY2, P2RY4, P2RY6, P2RY8, P3H1, P3H2, P3H3, P3H4,
P4HA1, P4HA2, P4HA3, P4HB, P4HTM, PA2G4, PAAF1, PAAT, PABIR1, PABIR2, PABIR3, PABPC1, PABPC1L, PABPC4, PABPC4L, PABPC5, PABPN1, PACC1, PACRG, PACRGL, PACS1, PACS2, PACSIN1, PACSIN2, PACSIN3,
PADI1, PADI2, PADI4, PAF1, PAFAH1B1, PAFAH1B2, PAFAH1B3, PAFAH2, PAG1, PAGE3, PAGE4, PAGR1, PAH, PAICS, PAIP1, PAIP2, PAIP2B, PAK1, PAK1IP1, PAK2, PAK3, PAK4, PAK6, PALB2, PALD1,
PALLD, PALM, PALM2AKAP2, PALM3, PALMD, PALS1, PALS2, PAM, PAM16, PAMR1, PAN2, PAN3, PANK1, PANK2, PANK3, PANK4, PANO1, PANX1, PANX2, PAOX, PAPLN, PAPOLA, PAPOLB, PAPOLG, PAPPA,
PAPPA2, PAPSS1, PAPSS2, PAQR3, PAQR4, PAQR5, PAQR7, PAQR8, PAQR9, PARD3, PARD3B, PARD6A, PARD6B, PARD6G, PARG, PARK7, PARL, PARM1, PARN, PARP1, PARP10, PARP11, PARP12, PARP14, PARP15,
PARP16, PARP2, PARP3, PARP4, PARP6, PARP8, PARP9, PARPBP, PARS2, PARVA, PARVB, PARVG, PASD1, PASK, PATE3, PATJ, PATL1, PATL2, PATZ1, PAWR, PAX2, PAX3, PAX5, PAX6, PAX7,
PAX8, PAX9, PAXBP1, PAXIP1, PAXX, PBDC1, PBK, PBLD, PBRM1, PBX1, PBX2, PBX3, PBX4, PBXIP1, PC, PCBD1, PCBD2, PCBP1, PCBP2, PCBP3, PCBP4, PCCA, PCCB, PCDH1, PCDH10,
PCDH11X, PCDH12, PCDH15, PCDH17, PCDH18, PCDH19, PCDH20, PCDH7, PCDH8, PCDH9, PCDHA10, PCDHA11, PCDHA12, PCDHA13, PCDHA2, PCDHA5, PCDHA7, PCDHA8, PCDHAC1, PCDHAC2, PCDHB10, PCDHB11, PCDHB14, PCDHB16, PCDHB2,
PCDHB5, PCDHB7, PCDHB9, PCDHGA10, PCDHGA11, PCDHGA12, PCDHGA2, PCDHGA3, PCDHGA4, PCDHGA6, PCDHGA7, PCDHGA8, PCDHGB1, PCDHGB2, PCDHGB7, PCDHGC3, PCDHGC4, PCED1A, PCED1B, PCF11, PCGF1, PCGF2, PCGF3, PCGF5, PCGF6,
PCID2, PCIF1, PCK1, PCK2, PCLAF, PCLO, PCM1, PCMT1, PCMTD1, PCMTD2, PCNA, PCNP, PCNT, PCNX1, PCNX2, PCNX3, PCNX4, PCOLCE, PCOLCE2, PCP4, PCP4L1, PCSK1, PCSK1N, PCSK2, PCSK4,
PCSK5, PCSK6, PCSK7, PCSK9, PCTP, PCYOX1, PCYOX1L, PCYT1A, PCYT1B, PCYT2, PDAP1, PDCD1, PDCD10, PDCD11, PDCD1LG2, PDCD2, PDCD2L, PDCD4, PDCD5, PDCD6, PDCD6IP, PDCD7, PDCL, PDCL2, PDCL3,
PDE10A, PDE11A, PDE12, PDE1A, PDE1B, PDE1C, PDE2A, PDE3A, PDE3B, PDE4A, PDE4B, PDE4C, PDE4D, PDE4DIP, PDE5A, PDE6A, PDE6B, PDE6D, PDE6G, PDE7A, PDE7B, PDE8A, PDE8B, PDE9A, PDF,
PDGFA, PDGFB, PDGFC, PDGFD, PDGFRA, PDGFRB, PDGFRL, PDHA1, PDHA2, PDHB, PDHX, PDIA2, PDIA3, PDIA4, PDIA5, PDIA6, PDIK1L, PDK1, PDK2, PDK3, PDLIM1, PDLIM2, PDLIM3, PDLIM4, PDLIM5,
PDLIM7, PDP1, PDP2, PDPK1, PDPR, PDRG1, PDS5A, PDS5B, PDSS1, PDSS2, PDXDC1, PDXK, PDXP, PDYN, PDZD11, PDZD2, PDZD4, PDZD7, PDZD8, PDZD9, PDZK1IP1, PDZRN3, PDZRN4, PEA15, PEAK1,
PEAK3, PEAR1, PEBP1, PEBP4, PECAM1, PECR, PEDS1, PEDS1-UBE2V1, PEF1, PEG10, PELI1, PELI2, PELI3, PELO, PELP1, PEMT, PENK, PEPD, PER1, PER2, PER3, PERM1, PERP, PES1, PET100,
PET117, PEX1, PEX10, PEX11A, PEX11B, PEX11G, PEX12, PEX13, PEX14, PEX16, PEX19, PEX2, PEX26, PEX3, PEX39, PEX5, PEX5L, PEX6, PEX7, PF4, PFAS, PFDN1, PFDN2, PFDN4, PFDN5,
PFDN6, PFKFB1, PFKFB2, PFKFB3, PFKFB4, PFKL, PFKM, PFKP, PFN1, PFN2, PFN3, PFN4, PGAM1, PGAM2, PGAM4, PGAM5, PGAP1, PGAP2, PGAP3, PGAP4, PGAP6, PGBD1, PGBD2, PGBD3, PGBD4
